Organism: Gallus gallus
Source: Gene Ontology annotations
Aspect: biological process
Evidence codes: IEA electronic annotation

Genes annotated directly (1):
- WNK1 (WNK lysine deficient protein kinase 1): involved in, IEA

Further genes annotated to more specific terms (2):
- PPP1CA (protein phosphatase 1 catalytic subunit alpha)
- SETX (senataxin)

GO term: positive regulation of termination of RNA polymerase II transcription
Any process that activates or increases the frequency, rate or extent of termination of RNA polymerase II transcription.
Identifier: GO:1904595
Synonyms: positive regulation of RNA 3'-end formation by RNA polymerase II; positive regulation of RNA polymerase II transcription termination; positive regulation of transcription termination from Pol II promoter; positive regulation of transcription termination from RNA polymerase II promoter; up regulation of RNA 3'-end formation by RNA polymerase II; up regulation of RNA polymerase II transcription termination
Parent terms: is a positive regulation of termination of DNA-templated transcription; is a regulation of termination of RNA polymerase II transcription
Regulates: positively regulates termination of RNA polymerase II transcription
Child terms with annotated genes: positive regulation of termination of RNA polymerase II transcription, poly(A)-coupled (2)
